Set: MAFA mouse
Species: Mus musculus
Database: Enrichr library TRRUST Transcription Factors 2019
Set type: curated targets of a transcription factor
Resource: https://www.grnpedia.org/trrust/

Genes (9):
Nrf1, Pcsk1, Nkx6-1, G6pc2, Pdx1, Slc2a2, Glp1r, Pcx, Ins2
